# amyotrophic lateral sclerosis type 10

Organism: Homo sapiens
Source: Alliance of Genome Resources disease annotations
Evidence codes: IAGP association of genotype and phenotype; IEA electronic annotation

An amyotrophic lateral sclerosis that has material basis in mutation in the TARDBP gene on chromosome 1.

Associated genes (1):
- TARDBP (TAR DNA binding protein): implicated via orthology, IEA based on TBPH (Dme), Tardbp (Mmu), tdp-1 (Cel) | implicated, IAGP

Identifier: DOID:0060201
Synonyms: ALS10; amyotrophic lateral sclerosis 10; AMYOTROPHIC LATERAL SCLEROSIS 10 WITH OR WITHOUT FRONTOTEMPORAL DEMENTIA
Parent terms: is a amyotrophic lateral sclerosis
